Organism: Pseudomonas aeruginosa PAO1
Source: Gene Ontology annotations
Aspect: molecular function
Evidence codes: IBA biological aspect of ancestor; IEA electronic annotation

Genes annotated directly (1):
- hemA: enables, IEA; IBA

GO term: glutamyl-tRNA reductase (NADP+) activity
Catalysis of the reaction: (S)-4-amino-5-oxopentanoate + NADP+ + tRNA(Glu) = L-glutamyl-tRNA(Glu) + H+ + NADPH.
Identifier: GO:0008883
Parent terms: is a oxidoreductase activity, acting on the aldehyde or oxo group of donors, NAD or NADP as acceptor; is a catalytic activity, acting on a tRNA
